Organism: Homo sapiens
Source: Harmonizome dataset Reactome Pathways 2024
Set type: pathway
Association: protein-pathway associations from curated pathways
Measurement: association by literature curation

Genes (76):
RAD18, UBE2G2, UBE2T, SELENOS, UBB, RNF144A, UBC, BCL10, RPS27A, H2BC4, RRAGA, SHPRH, H2BC9, H2BC17, PEX13, UBE2Q2, H2BC11, UBE2N, DERL1, UBE2D3, UBE2K, UBE2A, PEX14, PEX10, PEX5,
H2BC5, PCNA, LEO1, UBE2C, PEX12, RNF20, H2BC3, PRKDC, HLTF, H2BC12, RTF1, UBE2W, UBE2D1, WAC, UBE2Z, H2BC15, UBA6, PAF1, UBE2R2, PEX2, CTR9, UBE2H, RNF152, H2BC13, CDC34,
USP5, USP9X, UBE2L3, H2BC14, UBE2E3, UBA1, UBE2D2, UCHL3, USP7, HLA-A, SKIC8, VCP, HLA-B, UBE2S, UBE2B, CDC73, RNF181, UBE2J2, RNF40, UBA52, OTULIN, UBE2V2, TMEM129, UBE2G1, UBE2E1,
H2BC1

Gene set: Protein ubiquitination
The process in which one or more ubiquitin groups are added to a protein. (Gene Ontology, GO_0016567)
Link: https://reactome.org/PathwayBrowser/#/R-HSA-8852135
